# Bell's palsy

Organism: Saccharomyces cerevisiae S288C
Source: Alliance of Genome Resources disease annotations
Evidence codes: IEA electronic annotation

A facial paralysis resulting from dysfunction in the cranial nerve VII (facial nerve).

Associated genes (2):
- CPR1 (peptidylprolyl isomerase CPR1): marker via orthology, IEA based on PPIA (Hsa)
- CPR3 (peptidylprolyl isomerase CPR3): marker via orthology, IEA based on PPIA (Hsa)

Identifier: DOID:12506
Synonyms: acute idiopathic facial neuropathy; acute inflammatory facial neuropathy; Bell's (facial) palsy; Bell's Palsies; Bell palsies; Bell palsy
Parent terms: is a facial paralysis; is a syndrome; is a Herpesviridae Infections
